EPT1
Homo sapiens, miEAA, NPInter mature

microRNAs (50):
- hsa-miR-1179
- hsa-miR-1251-5p
- hsa-miR-126-3p
- hsa-miR-1261
- hsa-miR-1306-3p
- hsa-miR-132-3p
- hsa-miR-143-3p
- hsa-miR-150-3p
- hsa-miR-15a-3p
- hsa-miR-15b-3p
- hsa-miR-16-1-3p
- hsa-miR-183-3p
- hsa-miR-188-3p
- hsa-miR-195-3p
- hsa-miR-204-3p
- hsa-miR-211-3p
- hsa-miR-212-3p
- hsa-miR-216a-3p
- hsa-miR-217-5p
- hsa-miR-224-3p
- hsa-miR-3118
- hsa-miR-3170
- hsa-miR-328-3p
- hsa-miR-330-3p
- hsa-miR-335-3p
- hsa-miR-369-3p
- hsa-miR-374a-3p
- hsa-miR-424-3p
- hsa-miR-4275
- hsa-miR-4277
- hsa-miR-4770
- hsa-miR-488-3p
- hsa-miR-490-3p
- hsa-miR-495-3p
- hsa-miR-497-3p
- hsa-miR-520d-3p
- hsa-miR-522-3p
- hsa-miR-524-3p
- hsa-miR-553
- hsa-miR-570-3p
- hsa-miR-576-3p
- hsa-miR-581
- hsa-miR-582-3p
- hsa-miR-586
- hsa-miR-590-3p
- hsa-miR-6088
- hsa-miR-629-3p
- hsa-miR-6807-3p
- hsa-miR-6838-5p
- hsa-miR-6866-3p
